Organism: Homo sapiens
Source: Harmonizome dataset NURSA Protein Complexes
Set type: protein complex
Association: protein-protein complex associations by identification of protein in complex recovered using IP-MS
Measurement: protein complex by immuno-precipitation followed by mass spectrometry

Genes (317):
ACAP2, ACTC1, ACTG1, ACTG2, ACTL6A, ACTR5, ADGB, AHNAK, AHSA1, AIP, ALDH1L2, ALOX12, ALYREF, ANAPC4, ANAPC7, ANKRD62, ANLN, ANXA2, API5, APOL2, ARAP2, ARHGEF2, ASH1L, ATM, BBX,
BIN2, C4B, CAPG, CBLL1, CBX8, CCAR2, CCT2, CCT3, CCT4, CCT6A, CCT8, CDC5L, CDK3, CDK9, CDKL5, CHD4, CHD8, CKAP5, CLASP1, CLASP2, CLTC, CNOT1, CNOT11, CNOT7, COASY,
COLGALT1, COPA, CSE1L, CTNND1, CTTN, DCD, DDB1, DDX17, DDX19A, DDX21, DDX39A, DDX3Y, DDX5, DDX52, DIAPH1, DIAPH3, DIDO1, DLST, DNAAF10, DNAJA1, DNAJC6, DNM1L, DNM2, DSP, EEF1A1,
EEF1A2, EEF2, EFTUD2, EIF3G, EIF4A1, EIF4A2, EIF4A3, ELAVL1, EPRS1, EXOC4, EXOSC10, EXOSC6, EXOSC9, FASN, FEN1, FHL2, FHL3, GAPVD1, GCN1, GIGYF2, GPX1, GSDMA, GTF2I, GTF2IRD2B, GTF3C5,
H1-1, HAPLN4, HCFC1, HDAC1, HDAC2, HELLS, HMCN2, HNRNPA1, HNRNPA2B1, HNRNPAB, HNRNPC, HNRNPD, HNRNPH2, HNRNPK, HNRNPM, HNRNPR, HNRNPU, HSF1, HSF2, HSP90AA1, HSP90AB1, HSPA1B, HSPA1L, HSPA2, HSPA5,
HSPA6, HSPA8, HSPA9, HSPB1, HSPBP1, HSPD1, HUWE1, IGFBP3, ILF2, INTS1, IPO5, IPO7, IQGAP1, IQGAP2, ISY1, KIF11, KIF23, KIF2C, KPNA5, KPNB1, LARP7, LARS1, LMNA, LUC7L2, MAD1L1,
MAGED2, MAP2K1, MAP2K2, MAP3K4, MAPRE2, MATR3, MBD3, MCM10, MDM4, MED27, MKI67, MMS19, MTA2, MTA3, MTREX, MYH9, NACA, NAGLU, NAT10, NCAPD3, NCAPH2, NCOA7, NDE1, NDRG1, NIBAN2,
NOP58, NUCLEOLIN, NUDC, NUMA1, NUP153, NUP50, PARP1, PCBP1, PCBP2, PCBP3, PCM1, PDCD10, PDCD6IP, PDS5A, PFKP, PHGDH, PIAS2, PIBF1, PIH1D1, PLOD1, PLOD2, PLOD3, POLDIP3, PRC1, PSMC6,
PSMD11, PTBP1, PUF60, PYCR3, RACGAP1, RAD51AP1, RALY, RAN, RANBP2, RANGAP1, RAVER1, RBBP7, RBM14, RBM39, RBMXL1, RCC1, RCN1, RFC2, RFC3, RFC4, RFC5, RGPD3, RIF1, RIPK3, RNASEH2A,
RPA1, RPA2, RPAP3, RPL18, RPL21, RPL29, RPL3, RPL4, RPL6, RPL7, RPL7A, RPLP0, RPRD1B, RPRD2, RPS2, RPS3A, RPS4X, RPS8, RSBN1, RUVBL1, RUVBL2, SBNO1, SCYL2, SENP6, SEPTIN10,
SEPTIN2, SEPTIN6, SEPTIN9, SF3B1, SF3B3, SFPQ, SLTM, SMARCB1, SMARCC1, SMARCC2, SMC2, SMC3, SMC4, SNRNP200, SNRPA, SOS1, SPTBN1, SPTBN4, SUGP2, SUMO1, TAF6, TAF9B, TARDBP, TCOF1, TELO2,
TENT5A, TIPRL, TJP1, TJP3, TMPO, TOP2A, TOP2B, TRIM21, TRIM25, TRIM28, TRIP13, TTI1, TTI2, TTK, TUBA1B, TUBA1C, TUBA3E, TUBAL3, TUBB, TUBB2A, TUBB4B, TUBB6, TYMSOS, U2AF1, UBA52,
URI1, VIM, VPS13D, WAPL, WASHC5, WTAP, XPO1, XRCC6, YWHAE, ZC3HAV1L, ZMYND8, ZNF397, ZNF592, ZNF616, ZNF687, ZSCAN31, ZW10

Set: BL2465 (NCOA7)
